Organism: Caenorhabditis elegans
Source: TFLink, small- and large-scale evidence

Targets (314):
hcp-3, cpt-2, fust-1, arid-1, nas-10, jmjd-4, spe-48, eif-2Bdelta, ima-1, rpn-3, clu-1, manf-1, ipla-6, drr-2, brc-1, tag-65, lgc-25, nra-2, rga-3, atf-6, ceclc-5, pdhk-2, try-3, pqn-51, hex-3,
otub-1, hrpu-2, hpr-17, dbt-1, cap-2, sucl-1, acin-1, chst-1, gmps-1, eif-3.D, ints-4, zip-3, phip-1, rpn-2, rps-28, cbp-1, scyl-1, mzt-1, rga-8, mom-1, pfd-3, vnut-1, nud-1, tub-2, fld-1,
cdk-7, set-2, srh-16, hst-2, spas-1, rsp-1, mec-6, egg-5, rpl-5, mrck-1, pbrm-1, gpap-1, sdha-1, acs-19, glit-1, lnp-1, lin-7, cpar-1, vig-1, sys-1, rsd-3, chch-3, rbm-25, immt-1, clpp-1,
vps-4, mdt-6, set-16, exo-1, iff-2, clec-104, paqr-1, sec-15, pdi-6, ubxn-2, npp-14, cdc-6, trap-2, dvc-1, unc-94, imb-1, larp-1, pde-12, fbxb-58, ceh-2, lev-9, mdt-19, ivph-3, cogc-2, ttc-7,
sas-5, atfs-1, mig-22, set-4, trr-1, rpl-37A, rps-19, hsp-3, sri-5, malt-1, exos-8, tars-1, trap-3, ile-2, ima-2, fip-1, rde-12, sym-3, epn-1, gob-1, mrpl-23, tomm-20, sre-23, frpr-14, lin-28,
srh-89, prpf-4, mrpl-12, ruvb-2, SRP54, pch-2, prde-1, wip-1, cyk-7, sly-1, sma-2, mlcd-1, ajm-1, sec-61.B, swsn-3, asb-2, lin-54, rpn-9, phm-2, usp-14, impt-1, cnk-1, vps-25, wve-1, jhdm-1,
ucr-2.2, col-38, srpa-68, fkb-1, glo-4, gfi-3, eor-2, rae-1, rpl-12, pck-2, jmjd-1.2, dhs-2, mpz-3, chin-1, uggt-1, atg-16.2, cox-5A, pcn-1, mpdu-1, unc-40, slrp-1, mboa-7, lpd-9, dnj-14, szy-20,
sms-3, nspc-17, dnj-9, nhr-142, eat-16, ceh-38, rsp-8, spat-3, rbc-2, timm-17B.1, nath-10, pus-1, pdp-1, mics-1, rpl-23A.2, mif-4, idhb-1, gst-27, cyn-1, mekk-3, pfd-6, enu-3.3, pkc-3, kel-1, gss-1,
unc-112, imb-2, mans-3, ntl-11, rsp-2, cpsf-1, idhg-1, npp-15, mev-1, erm-1, npp-7, ccch-3, maa-1, cel-1, mrps-21, ugtp-1, cids-2, gmeb-1, pafo-1, simr-1, sms-2, cyc-1, fbxb-85, spr-2, trap-1,
smu-1, nhr-47, cul-4, rde-3, lin-53, slc-25A42, metl-1, eif-3.C, ccz-1, srd-44, suco-1, epg-7, mdt-22, rme-4, nrde-2, rpb-11, rde-2, reps-1, rpa-2, ddp-1, clh-5, aco-2, nmat-2, cyc-2.1, klp-18,
emb-4, cdf-1, dnj-19, haf-3, hst-6, apb-1, symk-1, col-72, mtss-1, erh-1, cfim-1, rde-8, atad-3, sip-1, tmed-10, piit-1, cpg-1, twk-10, dhs-8, twk-5, ran-5, app-1, sec-3, twk-21, rbr-2,
eef-1B.1, bmy-1, dnsn-1, pcrg-1, tasp-1, rsr-1, ekl-4, knl-3, ssup-72, tyr-3, ekl-1, perm-3, rps-20, swsn-6, git-1, kin-29, kvs-3, serp-1.1, cutl-23, hsr-9, rab-5, wrt-3, lin-23, smr-1, aqp-9,
tctn-1, csb-1, ubc-19, rom-5, rnh-2, zfp-1, ucr-2.1, hrpu-1, sor-3, dnj-29, syf-2, rsl-24D1, algn-5, cct-8

Transcription factor: ztf-18 (C2H2-type domain-containing protein)
